# SRP-dependent cotranslational protein targeting to membrane, signal sequence recognition

Organism: Dictyostelium discoideum
Source: Gene Ontology annotations
Aspect: biological process
Evidence codes: IBA biological aspect of ancestor

The process in which SRP binds to the signal peptide in a nascent protein, causing protein elongation to pause, during cotranslational membrane targeting.

Genes annotated directly (1):
- srp19 (signal recognition particle 19 kDa subunit): involved in, IBA

Identifier: GO:0006617
Synonyms: signal sequence recognition during SRP-dependent cotranslational protein targeting to membrane; SRP-dependent cotranslational membrane targeting, signal sequence recognition; SRP-dependent cotranslational protein-membrane targeting, signal sequence recognition
Parent terms: is a protein-containing complex assembly; part of SRP-dependent cotranslational protein targeting to membrane
